Organism: Danio rerio
Source: Alliance of Genome Resources disease annotations
Evidence codes: IEA electronic annotation

Associated genes (1):
- hlcs: implicated via orthology, IEA based on HLCS (Hsa)

Disease: holocarboxylase synthetase deficiency
A multiple carboxylase deficiency that involves a deficiency in holocarboxylase synthetase.
Identifier: DOID:859
Synonyms: biotin-(propionyl-CoA-carboxylase) ligase deficiency; Early Onset Biotin Responsive Multiple Carboxylase Deficiency; Early Onset Combined Carboxylase Deficiency; HLCS Deficiencies; HLCS Deficiency; Holocarboxylase Synthetase Deficiencies
Parent terms: is a multiple carboxylase deficiency
